Drugs and their targets in the Therapeutic Target Database (DSigDB)
Organism: Homo sapiens
Each line gives the genes, then the name.

inhibitor of ESR1 -> 8-benzylnaringenin
inhibitor of ESR1 -> 8-n-pentylnaringenin
agonist of ESR1; drug s of ESR1 -> diethylstilbestrol
drug s of ESR1 -> fosfestrol
inhibitor of ESR1 -> 4-(naphthalen-2-yl)phenol
agonist of ESR1; drug s of ESR1 -> estriol
inhibitor of ESR1 -> CHEMBL1088343
inhibitor of ESR1 -> Tamoxifen butyl bromide
inhibitor of ESR1 -> 8-methylnaringenin
inhibitor of ESR1 -> Tamoxifen methyl iodide
inhibitor of ESR1 -> CHEMBL1088483
modulator of ESR1; drug s of ESR1 -> raloxifene
agonist of ESR1; drug s of ESR1 -> estradiol
antagonist of ESR1; drug s of ESR1 -> Fulvestrant
modulator of ESR1; drug s of ESR1 -> Ospemifene
inhibitor of ESR1 -> Tamoxifen isopropyl bromide
inhibitor of ESR1 -> RALOXIFENE CORE
inhibitor of ESR1 -> GSK5182
agonist of ESR1; drug s of ESR1 -> mestranol
inhibitor of ESR1 -> 8-n-undecylnaringenin
drug s of ESR1 -> mitotane
modulator of ESR1; drug s of ESR1 -> Zuclomiphene
agonist of ESR1; drug s of ESR1 -> ethinyl estradiol
inhibitor of ESR1 -> LTERHKILHRLLQEGSPSD
inhibitor of ESR1 -> 8-n-propylnaringenin
modulator of ESR1; drug s of ESR1 -> toremifene
inhibitor of ESR1 -> CHEMBL194718
inhibitor of ESR1, ESR2 -> Broussonin A
inhibitor of ESR1, ESR2 -> ZK 164015
inhibitor of ESR1, ESR2 -> ZK-119010
inhibitor of ESR1, ESR2 -> Arzoxifene
inhibitor of ESR1, ESR2 -> Nafoxidine
inhibitor of ESR1, ESR2 -> DIHYDRORALOXIFENE
inhibitor of ESR1, ESR2 -> Lilly 117018
inhibitor of ESR1, ESR2 -> hexestrol
inhibitor of ESR1, ESR2 -> EFFUSOL
inhibitor of ESR1, ESR2 -> Androstenediol
inhibitor of ESR1, ESR2 -> Ici 164384
inhibitor of ESR1, ESR2 -> Pipendoxifene
inhibitor of ESR1, ESR2 -> COUMESTROL
